Organism: Rattus norvegicus
Source: Gene Ontology annotations
Aspect: biological process
Evidence codes: IDA direct assay; ISO sequence orthology

Genes annotated directly (2):
- Apoh (apolipoprotein H): involved in, IDA PMID:12180124
- Bcr (BCR activator of RhoGEF and GTPase): acts upstream of or within, ISO

Further genes annotated to more specific terms (5):
- Dusp10 (dual specificity phosphatase 10)
- Grn (granulin precursor)
- Ins2 (insulin 2)
- Rps19 (ribosomal protein S19)
- Slamf8 (SLAM family member 8)

GO term: negative regulation of respiratory burst
Any process that decreases the rate frequency or extent of a phase of elevated metabolic activity, during which oxygen consumption increases; this leads to the production, by an NADH dependent system, of hydrogen peroxide (H2O2), superoxide anions and hydroxyl radicals.
Identifier: GO:0060268
Parent terms: is a negative regulation of metabolic process; is a regulation of respiratory burst
Regulates: negatively regulates respiratory burst
Child terms with annotated genes: negative regulation of respiratory burst involved in inflammatory response (5)
